# hsa-miR-4645-3p

Organism: Homo sapiens
Source: Harmonizome dataset TargetScan Predicted Conserved microRNA Targets
Set type: microRNA
Association: target gene-microRNA associations predicted using conserved miRNA seed sequences
Measurement: association by computational motif search

Genes (201):
RBM39, CEP63, GABPA, PODXL, DESI2, NFYB, MYRIP, F2R, KMT2E, UPK1B, ZC3HAV1L, MRPS10, CA10, MSTN, RAN, PUM1, CHN2, AP3B1, CALM2, FREM3, ACVR2A, COG5, ATXN7, SETBP1, JUN,
CMIP, RHOA, CEP350, RAP1A, ASB11, ARHGAP24, CPEB3, FLRT3, ABLIM3, OXR1, SIN3A, SH2D4B, RGS1, TOP2A, LRRC58, MRTFB, MNX1, DAZ3, DAZ2, DAZ1, SRC, CPEB2, DAZ4, CERS6, BLOC1S5,
UBE3C, EPB41L1, SPTSSB, NFIX, COPS2, HNRNPUL1, ITGA11, CPSF6, RBM15B, BHLHE41, XKR6, PPP2R2C, DUSP8, MAGI2, SPRED1, SCG2, TMEM68, ARHGAP20, NYAP2, SYNJ1, PAX6, SLC24A4, ZIC4, XPNPEP3, ZFHX4,
SERBP1, MMD, ANKRD12, TBC1D9, IRF2BP2, CDK17, IKZF2, TXK, DCLK1, NR3C1, EVL, MAPK10, AFDN, KLF2, ZSWIM5, SMARCD1, BLTP3A, DOT1L, HS3ST4, ZNF618, CYFIP2, WAPL, SUGP2, MRPS25, MARCHF4,
RIMBP2, SDK2, ATP1B1, ZNF706, TMEM178B, ZBTB20, AP3D1, GPRIN1, ASCL1, VTI1A, CASK, NFKBIZ, OSBPL2, SRGAP2, EPC2, MYLIP, STX5, PEAK1, SLC10A7, ANKZF1, ARMC1, MKNK2, DPP4, SC5D, ARB2A,
MEF2A, PDE4D, AGAP1, GCNT1, HNRNPA3, DENR, HAUS6, LENG8, ANGPTL2, TFRC, PRKD3, CDK13, CLTC, MPRIP, NACC1, FAM110C, ANK3, ZSWIM6, WDTC1, SEC61A1, PTP4A1, GRM5, IPO5, LSAMP, EBF3,
MBLAC2, CEBPB, EPHA7, DSEL, IGFBP5, TENM1, EML4, CSNK1G1, DRAXIN, SYNCRIP, SLC2A3, RASL10B, PIP5K1C, YAF2, TMEM151B, SECISBP2L, PPP1R15B, NMT2, LOX, PLEKHM1, STRN, ZBTB34, SLC48A1, FGF9, XPO4,
IGLON5, CBX5, SBNO1, CADM2, MAP3K2, ABL2, MXD1, SYNPO2, TRPS1, RREB1, WNK3, CREB1, KIAA1549L, CNOT6L, METTL8, RUNX1T1, AKT3, KDM5A, NFIA, BNC2, NSD1, KLHL24, SLC22A3, FGF2, FGF12,
SLC7A6

Link: http://www.targetscan.org/cgi-bin/targetscan/vert_70/targetscan.cgi?mirg=hsa-miR-4645-3p
